Organism: Homo sapiens
Source: Harmonizome dataset HMDB Metabolites of Enzymes
Set type: metabolite
Association: protein-metabolite associations by manual literature curation
Measurement: association by literature curation

Genes (26):
CES1, LIPG, PLIN4, MOGAT1, MOGAT3, LIPF, DGAT2, MOGAT2, PNLIPRP2, LIPC, P4HB, PNPLA3, DGAT1, APOC2, PLB1, GPAT3, PNPLA2, PNLIPRP1, LPL, PNPLA4, PNLIP, MTTP, PNLIPRP3, CEL, MGLL,
LIPE

Gene set: TG(18:2(9Z,12Z)/18:2(9Z,12Z)/22:5(7Z,10Z,13Z,16Z,19Z))[iso3]
Link: http://www.hmdb.ca/metabolites/HMDB10495
